Organism: Xenopus laevis
Source: Gene Ontology annotations
Aspect: cellular component
Evidence codes: EXP inferred from experiment; IDA direct assay; IEA electronic annotation; IMP mutant phenotype; ISS sequence or structural similarity

Genes annotated directly (6):
- cfap206.L (cilia and flagella associated protein 206 L homeolog): is active in, IMP PMID:32376681; IMP (part of cilium; part of multiciliated epidermal cell) PMID:32376681 | located in, IEA
- drc1.L (dynein regulatory complex subunit 1 L homeolog): located in, ISS; IEA
- foxj1.L (forkhead box J1 L homeolog): is active in, EXP PMID:31884020
- septin7.L (septin 7 L homeolog): located in, IDA PMID:20671153; IEA
- spef1.S (sperm flagellar 1 S homeolog): located in, IDA PMID:19767740; IEA
- wdpcp.L (WD repeat containing planar cell polarity effector L homeolog): located in, IDA PMID:20671153; IEA

Genes annotated directly: located in, IEA (59):
arl6.L b9d2.L ccdc39.L cfap107.L cfap126.L cfap20.S cfap300.L cfap43.L cfap52.L cfap52.S cfap53.L cfap57.L cimip2b.S cimip2c.S clxn.S cyb5d1.L dcdc2.L dcdc2.S dnah1.L dnah11.L dnah12.L dnah14.L dnah3.S dnah5.L dnah6.S
dnah9.S dnai1.L dnai2.S dnai4.S dnal1.L dnal4.L dnal4.S dync2li1.S efhc1.L efhc2.L efhc2.S ift80.L itf54.L itf54.S katnip.L nme7.L nme7.S nme9.L nphp1.L odad4.L pierce1.S rsph6a.L rsph9.L spag6.L spef1.L
tekt1.L tekt1.S tekt2.L tekt2.S tekt3.L tekt3.S tekt4.S wdr11.L wdr35.S

Further genes annotated to more specific terms (4):
- ropn1l.L (rhophilin associated tail protein 1-like L homeolog)
- drc2.S (dynein regulatory complex subunit 2 S homeolog)
- dnaaf19.L (dynein axonemal assembly factor 19 L homeolog)
- ift70a.S (intraflagellar transport 70a S homeolog)

GO term: axoneme
The bundle of microtubules and associated proteins that forms the core of cilia (also called flagella) in eukaryotic cells and is responsible for their movements.
Identifier: GO:0005930
Synonyms: ciliary axoneme; cilium axoneme; flagellar axoneme; flagellum axoneme
Parent terms: is a cellular anatomical structure; part of cytoskeleton; part of ciliary plasm
Child terms with annotated genes: radial spoke (3); axonemal dynein complex (5); axonemal microtubule (8); axonemal central apparatus (1)
